Organism: Homo sapiens
Source: Alliance of Genome Resources disease annotations
Evidence codes: IAGP association of genotype and phenotype; IEA electronic annotation

Associated genes (24):
- CAPZB (capping actin protein of muscle Z-line subunit beta): implicated via orthology, IEA based on capzb (Dre)
- CDC42 (cell division cycle 42): implicated via orthology, IEA based on Cdc42 (Mmu)
- COL11A2 (collagen type XI alpha 2 chain): implicated, IAGP PMID:20672350; IAGP PMID:22112025
- COL2A1 (collagen type II alpha 1 chain): implicated, IAGP PMID:20672350
- COLEC11 (collectin subfamily member 11): implicated via orthology, IEA based on colec11 (Dre)
- FLNB (filamin B): implicated, IAGP PMID:20634891
- GDF6 (growth differentiation factor 6): implicated, IAGP PMID:18716610
- GOLGB1 (golgin B1): implicated via orthology, IEA based on Golgb1 (Mmu)
- HOXA2 (homeobox A2): implicated, IAGP
- IRF6 (interferon regulatory factor 6): implicated, IAGP PMID:20672350; IAGP PMID:12219090
- KDM1A (lysine demethylase 1A): implicated, IAGP
- LRRC32 (leucine rich repeat containing 32): implicated, IAGP
- MEIS2 (Meis homeobox 2): implicated, IAGP PMID:30291340
- MSX1 (msh homeobox 1): implicated, IAGP PMID:12807959
- MTHFD1 (methylenetetrahydrofolate dehydrogenase, cyclohydrolase and formyltetrahydrofolate synthetase 1): implicated, IAGP PMID:18661527
- NECTIN1 (nectin cell adhesion molecule 1): implicated, IAGP PMID:10932188
- PRMT1 (protein arginine methyltransferase 1): implicated via orthology, IEA based on Prmt1 (Mmu)
- ROR2 (ROR family WNT receptor 2): implicated, IAGP PMID:22490406
- SDC2 (syndecan 2): implicated, IAGP PMID:18716610
- SIX2 (SIX homeobox 2): implicated via orthology, IEA based on Six2 (Mmu)
- SPECC1L (sperm antigen with calponin homology and coiled-coil domains 1 like): implicated via orthology, IEA based on Specc1l (Mmu)
- TBX22 (T-box transcription factor 22): implicated, IAGP PMID:12374769
- TGFBR2 (transforming growth factor beta receptor 2): implicated via orthology, IEA based on Tgfbr2 (Mmu)
- UFD1 (ubiquitin recognition factor in ER associated degradation 1): implicated via orthology, IEA based on UFD1 (Sce)

Further genes annotated to more specific terms (19):
SATB2 YAP1 ARHGAP29 CDH1 TRIM9 CTNND1 RIPK4 STAC3 CHUK NEDD4L MAPRE2 TP63 TRIM67 TUBB GRHL3 ALX1 PIEZO2 MID1 FOXE1

Disease: cleft palate
An orofacial cleft characterized by a fissure of the soft and/or hard palate, due to faulty fusion of the two plates of the skull that form the hard palate.
Identifier: DOID:674
Synonyms: cleft palates; CP; CPI; palatoschisis; uranostaphyloschisis
Parent terms: is a orofacial cleft; is a Jaw Abnormalities; is a Mouth Abnormalities
Child terms with annotated genes: Bamforth-Lazarus syndrome (1); popliteal pterygium syndrome (3); Van der Woude syndrome (2); Rapp-Hodgkin syndrome (1); congenital myopathy 13 (1); X-linked cleft palate with or without ankyloglossia (1); EEC syndrome (2); periventricular nodular heterotopia 7 (1); Kniest dysplasia (1); blepharocheilodontic syndrome (2); Opitz GBBB syndrome (3); frontonasal dysplasia 3 (1); ankyloblepharon-ectodermal defects-cleft lip/palate syndrome (1); isolated cleft palate (1); cleft soft palate (1); uveal coloboma-cleft lip and palate-intellectual disability (1); distal arthrogryposis type 3 (1); cleft palate, cardiac defects, and intellectual disability (1); multiple benign circumferential skin creases on limbs (2); Larsen syndrome (1)
